esophageal cancer
Homo sapiens, Harmonizome dataset DISEASES Experimental Gene-Disease Association Evidence Scores

A gastrointestinal system cancer that is located_in the esophagus. (Human Disease Ontology, DOID_5041)

Set type: disease
Association: gene-disease associations by integrating evidence from experimental studies
Measurement: genetic association by data aggregation from genome-wide association and other genetic association studies

Genes (13):
- HECTD4 (HECT domain E3 ubiquitin protein ligase 4)
- ALDH2 (aldehyde dehydrogenase 2 family member)
- ADH1B (alcohol dehydrogenase 1B (class I), beta polypeptide)
- RUNX1 (RUNX family transcription factor 1)
- ACAD10 (acyl-CoA dehydrogenase family member 10)
- PLCE1 (phospholipase C epsilon 1)
- PDE4D (phosphodiesterase 4D)
- RPL6 (ribosomal protein L6)
- UNC5CL (unc-5 family C-terminal like)
- ANP32A (acidic nuclear phosphoprotein 32 family member A)
- CSNK1A1 (casein kinase 1 alpha 1)
- SEMA5B (semaphorin 5B)
- NAALADL2 (N-acetylated alpha-linked acidic dipeptidase like 2)
